DisGeNET Gene-Disease Associations
Organism: Homo sapiens
Source: Harmonizome
Gene-disease associations sourced from curated repositories, GWAS catalogues, animal models and the scientific literature

PLD1, POC1A (Aberrant Right Subclavian Artery)
TRH (Compensated Euthyroidism)
ATP6V1B1 (Compensated Acidosis)
IL1B, KRT75, TH (Pseudofolliculitis Barbae (Disorder))
MSX1 (Thin Toenail)
MMP9, REN (Proteinuric Diabetic Nephropathy)
ACE, ALK, APOL1, CST3, VCL (Sickle Cell Nephropathy)
BTD (Biotin-Dependent Carboxylase Deficiency, Unspecified)
TP53 (Childhood Choroid Plexus Carcinoma)
HOXA2 (Microtia Without Hearing Impairment)
FGF10, FGFR2, FGFR3, TBX22 (Coronal Hypospadias; A mild form of hypospadias in which the urethra opens just under the corona glandis. (Human Phenotype Ontology, HP_0008743))
MT-CO1, MT-CO2, CS (Flea Infestation)
KDR, LORICRIN, LOXL2, VEGFA (Vohwinkel Syndrome, Variant Form)
DNASE1L3 (Hypocomplementaemic Urticarial Vasculitis Syndrome)
MYH3, MYH8, SNX3 (Prognathism)
GNAS (Fibrous Dysplasia, Monostotic)
PIP, TTR (Trigger Finger Disorder)
PLXNA2 (Myopic Conus)
MME (Alveolar Soft Part Sarcoma Metastatic)
ADCYAP1, ALB, IL6, MZB1 (Myeloma Kidney)
DCX, FUCA1, FUCA2 (Fucosidase Deficiency Disease)
CCR5, IRF3, MMP9, OAS1 (Encephalitis, West Nile Fever)
PEX19, PIK3CA (Abnormality Of The Hairline; The hairline refers to the outline of hair of the head. An abnormality of the hairline can refer to an unusually low or high border between areas of the scalp with and without hair or to abnormal projections of scalp hair. (Human Phenotype Ontology, HP_0009553))
PRKCA, NHERF1 (Chordoid Glioma Of The Third Ventricle)
BMPR2 (Pulmonary Aterial Intimal Fibrosis; Formation of excess fibrous connective tissue in the tunica intima (innermost layer) of arteries in the pulmonary circulation. (Human Phenotype Ontology, HP_0005312))
CDKN2A (Squamous Metaplasia Of Cervix)
ERCC1, ERCC4, HFM1 (Xfe Progeroid Syndrome)
BRAF, MYBPC3, NCF1 (Familial Hypertrophic Cardiomyopathy)
BRCA1, BRCA2 (Usual Ductal Hyperplasia Of Breast)
MPO, VIM (Acantholytic Squamous Cell Carcinoma)
